Set: HP_PILI_CANALICULI
Species: Homo sapiens
Database: MSigDB 2026.2.Hs, Human Phenotype Ontology
Description: Pili canaliculi. A characteristic triangular, kidney- or heat-shaped diameter of hair shafts with typical longitudinal canalicular deformation as observable by scanning electron microscopy. [https://orcid.org/0000-0002-0736-9199, PMID:8274794]
Exact source: HP:0002235

Members (6):
- GAN (gigaxonin)
- PADI3 (peptidyl arginine deiminase 3)
- PORCN (porcupine O-acyltransferase)
- TCHH (trichohyalin)
- TGM3 (transglutaminase 3)
- TP63 (tumor protein p63)
